# FLJ10038

Organism: Homo sapiens
Source: miEAA, NPInter mature

microRNAs (11):
hsa-miR-21-3p, hsa-miR-365a-3p, hsa-miR-365b-3p, hsa-miR-374c-5p, hsa-miR-425-5p, hsa-miR-488-3p, hsa-miR-491-3p, hsa-miR-590-3p, hsa-miR-655-3p, hsa-miR-6835-3p, hsa-miR-93-3p
